Relations of Homo sapiens APC in curated interaction databases, through Pathway Commons

APC interacts with ACADVL (IntAct/BioGRID) [PMID 28514442, 33961781]; ACTN1 (IntAct/BioGRID) [PMID 20936779]; ACTR3 (BioGRID) [PMID 34079125]; ADGRL1 (IntAct/BioGRID) [PMID 20936779]; AFDN (BioGRID) [PMID 34079125]; AGFG1 (IntAct/BioGRID) [PMID 20936779]; AGR3 (IntAct/BioGRID) [PMID 25640309]; AKAP13 (IntAct/BioGRID) [PMID 26496610]; AMER1 (IntAct/BioGRID) [PMID 17510365, 24251807, 26496610]; AMER2 (IntAct) [PMID 24251807]; AMER3 (IntAct) [PMID 24251807]; AMOT (BioGRID) [PMID 34079125]; ANAPC2 (BioGRID) [PMID 34079125]; ANKRD17 (IntAct/BioGRID) [PMID 20936779]; ANKRD28 (IntAct/BioGRID) [PMID 24255178]; ANP32B (IntAct/BioGRID) [PMID 24412244]; ANXA7 (IntAct/BioGRID) [PMID 20936779]; AP2B1 (IntAct/BioGRID) [PMID 20936779, 34079125]; AP2M1 (IntAct/BioGRID) [PMID 26186194, 28514442, 33961781]; ARHGAP21 (IntAct/BioGRID) [PMID 26496610]; ARHGEF4 (BIND/IntAct/DIP/BioGRID/HPRD) [PMID 10947987, 15572129, 17145773, 22000517, 33961781]; ARL13B (BioGRID) [PMID 35844135]; ASAP1 (IntAct/BioGRID) [PMID 18786926, 20509626]; ASAP2 (BioGRID) [PMID 18786926]; ATF2 (BIND) [PMID 15546613].
APC interacts with ATG16L1 (BioGRID) [PMID 37689310]; ATOSA (IntAct/BioGRID) [PMID 20936779]; AXIN1 (BIND/IntAct/BioGRID/HPRD) [PMID 9734785, 10228155, 10811618, 11297546, 15327768, 16199882 and 10 more]; AXIN2 (BioGRID/HPRD) [PMID 9554852, 10966653]; B3GAT1 (BioGRID) [PMID 34079125]; BAAT (IntAct/BioGRID) [PMID 24412244]; BBX (IntAct/BioGRID) [PMID 26496610]; BLOC1S6 (BioGRID) [PMID 33961781]; BTRC (IntAct/BioGRID) [PMID 10074433, 10228155, 19615732, 25900982, 28514442, 29045831 and 2 more]; BUB1 (IntAct/BioGRID/HPRD) [PMID 11283619, 25241761]; BUB1B (BioGRID/HPRD) [PMID 11283619]; BUB3 (BioGRID/HPRD) [PMID 11283619]; C2CD4B (BioGRID) [PMID 33961781]; C4A (IntAct/BioGRID) [PMID 20936779]; CAPZA2 (IntAct) [PMID 16212417]; CASC3 (IntAct/BioGRID) [PMID 25640309]; CASK (IntAct/BioGRID) [PMID 32707033]; CAV1 (BioGRID) [PMID 34079125]; CCDC6 (IntAct/BioGRID) [PMID 28514442, 33961781]; CCDC71 (BioGRID) [PMID 33961781]; CCL5 (IntAct/BioGRID) [PMID 25640309]; CDC42 (IntAct) [PMID 17145773, 21311754]; CDC6 (BIND) [PMID 16109380]; CDH1 (HPRD) [PMID 17289029]; CEP128 (IntAct/BioGRID) [PMID 26638075].
APC interacts with CEP135 (BioGRID) [PMID 34079125]; CEP250 (BioGRID) [PMID 23443559]; CEP85 (BioGRID) [PMID 29395067]; CFTR (IntAct/BioGRID) [PMID 17110338, 36012204]; CGNL1 (IntAct/BioGRID) [PMID 20936779]; CNOT9 (BioGRID) [PMID 29395067]; COG4 (IntAct/BioGRID) [PMID 20936779]; COG5 (IntAct/BioGRID) [PMID 20936779]; COPS5 (BioGRID) [PMID 19576224]; COPZ1 (BioGRID) [PMID 35271311]; COQ3 (BioGRID) [PMID 33961781]; CRBN (BioGRID) [PMID 34489457]; CREBBP (IntAct/BioGRID) [PMID 20936779]; CSNK1A1 (BioGRID) [PMID 19426738]; CSNK1D (BioGRID) [PMID 29045831]; CSNK1E (IntAct/BioGRID/HPRD) [PMID 11425858, 11487578, 17218255, 25241761, 29045831]; CSNK2A1 (BIND/IntAct/BioGRID) [PMID 11972058, 15893730, 25241761]; CSNK2B (BIND/BioGRID) [PMID 11972058, 15893730]; CTBP1 (BIND/IntAct/BioGRID/HPRD) [PMID 15525529, 16510875, 26186194, 26496610, 28514442, 31041561 and 2 more]; CTDP1 (BIND) [PMID 15893730]; CTNNA1 (IntAct/BioGRID) [PMID 7651399, 8259519, 20936779, 25241761, 26496610, 29045831 and 1 more]; CTNNA3 (IntAct/BioGRID) [PMID 28514442, 33961781]; CTNNB1 (BIND/IntAct/DIP/BioGRID/HPRD) [PMID 8259519, 8628279, 8638126, 9286858, 9707618, 10545404 and 35 more]; CTNNBIP1 (IntAct/BioGRID/HPRD) [PMID 15327768, 28514442, 33961781]; CTSV (IntAct/BioGRID) [PMID 24412244].
APC interacts with CYP17A1 (IntAct/BioGRID) [PMID 25640309]; CYTH2 (IntAct/BioGRID) [PMID 20936779]; DCAF4 (BioGRID) [PMID 37689310]; DCTN1 (BioGRID) [PMID 34079125]; DDB1 (IntAct) [PMID 16212417]; DDX21 (BioGRID) [PMID 35271311]; DIRAS3 (IntAct/BioGRID) [PMID 25640309]; DKK3 (IntAct/BioGRID) [PMID 25640309]; DLG1 (IntAct) [PMID 23185543, 29144123, 30126976]; DLG3 (BIND/BioGRID) [PMID 9188857, 16007220]; DLG4 (HPRD) [PMID 9326658]; DLGAP1 (BioGRID/HPRD) [PMID 9286858]; DR1 (BIND) [PMID 15893730]; DRAP1 (BIND) [PMID 15893730]; DST (IntAct/BioGRID) [PMID 20936779]; DVL1 (IntAct) [PMID 11425858, 20224554]; DVL1P1 (IntAct) [PMID 20224554]; DVL2 (IntAct/BioGRID) [PMID 20224554, 26496610]; E2F1 (BIND) [PMID 15706352]; E2F2 (BIND) [PMID 15706352]; E2F3 (BIND) [PMID 15706352]; E2F4 (BIND) [PMID 11799067, 15525513, 15706352, 15782160]; EEF1D (IntAct/BioGRID) [PMID 26496610]; EGLN3 (IntAct/BioGRID) [PMID 26972000]; EMILIN3 (BioGRID) [PMID 33961781].
APC interacts with ENTPD1 (BioGRID) [PMID 33961781]; EPAS1 (IntAct/BioGRID) [PMID 20936779]; EPB41L4A (BioGRID) [PMID 34079125]; ERBIN (IntAct/BioGRID) [PMID 15123239, 20936779]; ERCC3 (BIND) [PMID 15893730]; ESR1 (IntAct/BioGRID) [PMID 31527615]; EXPH5 (IntAct/BioGRID) [PMID 20936779]; EZR (BioGRID) [PMID 34079125]; FAM120C (BioGRID) [PMID 29395067]; FAM20C (IntAct) [PMID 22582013]; FAM83B (IntAct/BioGRID) [PMID 26496610]; FANCC (IntAct/BioGRID) [PMID 24412244]; FBP1 (IntAct/BioGRID) [PMID 24412244]; FBXO30 (IntAct/BioGRID) [PMID 20936779]; FBXW11 (IntAct/BioGRID) [PMID 25515538, 25900982, 28514442, 33961781]; FGFR4 (IntAct/BioGRID) [PMID 35384245]; FHIP2A (IntAct) [PMID 34882091]; FHL2 (BioGRID) [PMID 33961781]; FHOD1 (IntAct/BioGRID) [PMID 20936779]; FLNA (IntAct/BioGRID) [PMID 20936779]; FLOT1 (BioGRID) [PMID 34079125]; FOXM1 (BIND) [PMID 15654331]; FTSJ3 (BioGRID) [PMID 33961781]; GIGYF2 (IntAct/BioGRID) [PMID 20936779]; GJA1 (BioGRID) [PMID 34079125].
APC interacts with GLIS2 (HPRD) [PMID 17289029]; GOLGA1 (BioGRID) [PMID 34079125]; GOLGA2 (IntAct/BioGRID) [PMID 20936779]; GPRC6A (BioGRID) [PMID 29045831]; GRIN2B (HPRD) [PMID 9326658]; GSK3A (BioGRID) [PMID 36779422]; GSK3B (IntAct/BioGRID/HPRD) [PMID 8638126, 10228155, 11251183, 16199882, 21118991, 23602568 and 4 more]; GTF2F1 (BIND) [PMID 15893730]; HDAC1 (BioGRID) [PMID 34709266]; HECTD1 (BioGRID) [PMID 23277359]; HEY1 (BioGRID) [PMID 27129302]; HGS (IntAct/BioGRID) [PMID 20936779]; HNF4A (HPRD) [PMID 17289029]; HNRNPM (BioGRID) [PMID 20936779]; HOOK2 (IntAct) [PMID 34882091]; HOOK3 (BioGRID) [PMID 28718761]; HOXC6 (IntAct/BioGRID) [PMID 25640309]; HSPA5 (IntAct/BioGRID) [PMID 20936779]; HTRA2 (BioGRID) [PMID 16007220]; IGHA1 (IntAct) [PMID 16212417]; IL24 (IntAct/BioGRID) [PMID 25640309]; ING5 (IntAct/BioGRID) [PMID 20936779]; IQCN (IntAct/BioGRID) [PMID 28514442, 33961781]; IQGAP1 (BIND/HPRD) [PMID 15572129]; JUN (BIND) [PMID 15546613].
APC interacts with JUP (BIND/IntAct/BioGRID/HPRD) [PMID 7651399, 8074697, 8628279, 9298899, 11707392, 20936779 and 2 more]; KCNK3 (IntAct) [PMID 36012204]; KDM1A (BioGRID) [PMID 34079125, 34709266]; KDM5A (BIND) [PMID 15949438]; KHDRBS1 (IntAct/DIP) [PMID 22000517, 31413325]; KIAA1328 (IntAct/BioGRID) [PMID 20936779, 33961781]; KIF14 (BioGRID) [PMID 31586073]; KIF23 (BioGRID) [PMID 31586073]; KIF3A (HPRD) [PMID 11912492]; KIF3B (HPRD) [PMID 11912492]; KIF5B (IntAct/BioGRID) [PMID 20936779]; KIF7 (IntAct/BioGRID) [PMID 26496610]; KIFAP3 (BioGRID/HPRD) [PMID 11912492]; KRT1 (IntAct) [PMID 16212417]; KRT13 (IntAct/BioGRID) [PMID 20936779]; KRT14 (IntAct/BioGRID) [PMID 20936779]; KRT15 (IntAct/BioGRID) [PMID 20936779]; KRT17 (IntAct/BioGRID) [PMID 20936779, 26496610]; KRT18 (BioGRID) [PMID 34079125]; KRT19 (IntAct/BioGRID) [PMID 20936779, 34079125]; KRT23 (IntAct/BioGRID) [PMID 20936779]; KRT37 (BioGRID) [PMID 33961781]; KRT38 (BioGRID) [PMID 33961781]; KRT5 (IntAct/BioGRID) [PMID 20936779]; KRT8 (BioGRID) [PMID 34079125].
APC interacts with KRT9 (IntAct) [PMID 16212417]; LAMA3 (IntAct/BioGRID) [PMID 20936779]; LAMA4 (IntAct/BioGRID) [PMID 20936779]; LATS1 (BioGRID) [PMID 34079125]; LATS2 (BioGRID) [PMID 24255178]; LIN7B (BioGRID) [PMID 33961781]; LIN7C (IntAct/BioGRID) [PMID 26186194, 28514442, 33961781]; LRP8 (IntAct/DIP) [PMID 19116273]; LYN (BioGRID) [PMID 34079125]; LZTS2 (IntAct/BioGRID) [PMID 28514442, 29395067]; MACF1 (IntAct/BioGRID) [PMID 20936779]; MAD1L1 (IntAct/BioGRID) [PMID 26496610]; MAD2L1 (BioGRID) [PMID 9637688]; MAGI1 (IntAct) [PMID 28514442]; MAP10 (BioGRID) [PMID 33961781]; MAP2K1 (IntAct/BioGRID) [PMID 24412244]; MAPRE1 (IntAct/BioGRID/HPRD) [PMID 10773885, 11470413, 11943150, 12388762, 19632184, 23001180 and 5 more]; MAPRE2 (BioGRID) [PMID 7606712, 11470413]; MAPRE3 (BioGRID) [PMID 34079125]; MARCHF5 (BioGRID) [PMID 34964862]; MARK2 (BioGRID) [PMID 26496610]; MBD4 (IntAct/BioGRID) [PMID 26496610]; MBD5 (IntAct/BioGRID) [PMID 20936779]; MCM3AP (IntAct/BioGRID) [PMID 20936779]; MCM5 (BIND/IntAct) [PMID 16109380, 16212417].
APC interacts with MED23 (BIND) [PMID 15893730]; MKRN1 (BioGRID) [PMID 29713058]; MKRN2 (BioGRID) [PMID 29395067]; MRPL18 (IntAct/BioGRID) [PMID 26496610]; MT-ND4 (BioGRID) [PMID 20936779]; MUC1 (BioGRID/HPRD) [PMID 15020226]; MYC (BIND) [PMID 15944709]; MYH10 (IntAct/BioGRID) [PMID 20936779]; MYH11 (IntAct/BioGRID) [PMID 20936779]; MYO6 (IntAct/BioGRID) [PMID 20936779]; NANS (IntAct/BioGRID) [PMID 24412244]; NAT2 (IntAct/BioGRID) [PMID 25640309]; NAV1 (IntAct/BioGRID) [PMID 20936779]; NAV2 (IntAct/BioGRID) [PMID 20936779]; NAV3 (IntAct/BioGRID) [PMID 20936779]; NCKAP5 (IntAct/BioGRID) [PMID 20936779, 33961781]; NCKAP5L (IntAct/BioGRID) [PMID 20936779]; NEB (IntAct/BioGRID) [PMID 20936779]; NIN (BioGRID) [PMID 28718761]; NKD1 (BioGRID) [PMID 36445120]; NOLC1 (IntAct/BioGRID) [PMID 30021884]; NOSTRIN (IntAct/BioGRID) [PMID 20936779]; NTN5 (BioGRID) [PMID 33961781]; NUP107 (BioGRID) [PMID 24927568]; NUP153 (IntAct/BioGRID) [PMID 20936779].
APC interacts with NUP214 (IntAct/BioGRID) [PMID 20936779]; NUP42 (IntAct/BioGRID) [PMID 20936779]; NUP43 (BioGRID) [PMID 37689310]; NUP54 (IntAct/BioGRID) [PMID 20936779]; NUP58 (IntAct/BioGRID) [PMID 20936779]; NUP98 (IntAct/BioGRID) [PMID 20936779]; OCLN (BioGRID) [PMID 34079125]; ORC1 (BIND) [PMID 16109380]; ORC2 (BIND) [PMID 16109380]; ORC4 (BIND) [PMID 16109380]; PARD3 (BioGRID) [PMID 34079125]; PATL1 (BioGRID) [PMID 29395067]; PCNA (BioGRID) [PMID 21664290]; PDLIM2 (IntAct/BioGRID) [PMID 25640309]; PFN1 (BioGRID) [PMID 34079125]; PHF21A (BioGRID) [PMID 34709266]; PHLPP1 (BioGRID) [PMID 33397691]; PKHD1 (BioGRID) [PMID 34079125]; PKNOX1 (IntAct) [PMID 35914814]; PKP2 (IntAct/BioGRID) [PMID 26496610]; PLK1 (IntAct/BioGRID) [PMID 32707033]; PLK4 (BioGRID) [PMID 27872092]; PNISR (IntAct/BioGRID) [PMID 20936779]; POLR2A (BIND) [PMID 15899964]; POLR2D (BIND) [PMID 15893730].
APC interacts with POM121 (IntAct/BioGRID) [PMID 20936779]; POM121C (IntAct/BioGRID) [PMID 20936779]; PPP1CC (BioGRID) [PMID 30344098]; PPP1R13B (IntAct/BioGRID) [PMID 20936779]; PPP2CA (HPRD) [PMID 10698523]; PPP2R5A (BioGRID/HPRD) [PMID 10092233, 11585828]; PPP3R2 (IntAct/BioGRID) [PMID 24412244]; PRC1 (BioGRID) [PMID 26941395]; PRKACA (HPRD) [PMID 11050185]; PRNP (BioGRID) [PMID 36543142]; PROCR (IntAct/DIP) [PMID 19116273]; PSMD1 (IntAct/BioGRID) [PMID 20936779]; PTBP3 (IntAct) [PMID 22575643]; PTK2 (IntAct/BioGRID) [PMID 25241761, 34079125]; PTPN13 (IntAct/HPRD) [PMID 10951583, 17240990]; PXN (IntAct/BioGRID) [PMID 20224554, 34079125]; RAB35 (BioGRID) [PMID 34079125]; RAC1 (IntAct) [PMID 21311754]; RANBP2 (IntAct/BioGRID) [PMID 19654215, 20936779, 29045831]; RANBP9 (IntAct/BioGRID) [PMID 20936779]; RASA1 (IntAct/BioGRID) [PMID 24412244]; RB1 (BIND) [PMID 15949438]; RB1CC1 (BioGRID) [PMID 34226595]; RBFOX2 (IntAct/BioGRID) [PMID 26496610]; RBL2 (BIND) [PMID 15525513, 15949438].
APC interacts with RBM4B (IntAct/BioGRID) [PMID 20936779]; RCOR1 (BioGRID) [PMID 34709266]; RHOBTB1 (BIND) [PMID 15949438]; RICTOR (BioGRID) [PMID 35973513]; RIGI (BioGRID) [PMID 32513696]; RNF114 (BioGRID) [PMID 29045831]; RNF145 (BioGRID) [PMID 33961781]; RNF146 (BioGRID) [PMID 23277359]; RNF31 (BioGRID) [PMID 27545878]; RNF43 (BioGRID) [PMID 32965059, 34702444]; RP1 (HPRD) [PMID 10188731]; RPA2 (BioGRID) [PMID 21664290]; RPGRIP1L (IntAct/BioGRID) [PMID 26638075]; RPS27 (IntAct/BioGRID) [PMID 20936779]; RUVBL2 (BioGRID) [PMID 33961781]; SAMD4B (BioGRID) [PMID 29395067]; SASS6 (IntAct/BioGRID) [PMID 26638075, 34079125]; SAV1 (IntAct/BioGRID) [PMID 26496610]; SCRIB (IntAct/BioGRID) [PMID 16611247, 29144123, 30126976]; SEC23A (IntAct) [PMID 16212417]; SEC31A (IntAct/BioGRID) [PMID 20936779]; SENP1 (IntAct/BioGRID) [PMID 26496610]; SEPTIN10 (BioGRID) [PMID 34079125]; SETDB1 (IntAct/BioGRID) [PMID 20936779]; SFN (IntAct/BioGRID) [PMID 15778465, 36931259].
APC interacts with SIAH1 (IntAct/BioGRID/HPRD) [PMID 11389840, 25241761]; SIRT6 (BioGRID) [PMID 34244565]; SLC35G1 (BioGRID) [PMID 33961781]; SLFN11 (BioGRID) [PMID 33536335]; SLU7 (BioGRID) [PMID 33961781]; SMAD1 (IntAct/BioGRID) [PMID 24412244]; SMC3 (IntAct/BioGRID) [PMID 20936779]; SMU1 (BioGRID) [PMID 29507117]; SNRNP200 (BioGRID) [PMID 20936779]; SPATA13 (IntAct) [PMID 17145773, 17599059]; SPECC1L (IntAct/BioGRID) [PMID 20936779]; SPTBN1 (IntAct/BioGRID) [PMID 20936779]; SPTBN2 (IntAct/BioGRID) [PMID 20936779]; ST14 (IntAct/BioGRID) [PMID 25640309]; STAT5A (BIND) [PMID 15735688]; STAU1 (BioGRID) [PMID 36232890]; STIL (BioGRID) [PMID 34079125]; STRN (BioGRID) [PMID 18502210]; STRN3 (IntAct/BioGRID) [PMID 18502210, 24255178]; STRN4 (BioGRID) [PMID 18502210]; STX4 (BioGRID) [PMID 34079125]; SUB1 (BIND) [PMID 15893730]; SULF2 (BioGRID) [PMID 33961781]; SYNC (IntAct/BioGRID) [PMID 28514442, 33961781]; SYNE1 (IntAct/BioGRID) [PMID 20936779].
APC interacts with SYNE2 (BioGRID) [PMID 20936779]; SYNE3 (BioGRID) [PMID 34079125]; SYNPO (IntAct/BioGRID) [PMID 26496610]; TAF1 (BIND/IntAct/BioGRID) [PMID 15899964, 20936779]; TAX1BP1 (BioGRID) [PMID 33545068]; TAX1BP3 (BioGRID) [PMID 33961781]; TBP (BIND) [PMID 15893730]; TELO2 (IntAct/BioGRID) [PMID 26496610]; TFAP2A (BioGRID/HPRD) [PMID 15331612]; TFF1 (IntAct/BioGRID) [PMID 25640309]; TGFB1 (IntAct/BioGRID) [PMID 24412244]; TIPARP (BioGRID) [PMID 35439318]; TJP2 (BioGRID) [PMID 34079125]; TMEFF1 (IntAct/BioGRID) [PMID 24412244]; TMOD1 (IntAct/BioGRID) [PMID 24412244]; TNKS (BioGRID) [PMID 23277359]; TOMM20 (IntAct/BioGRID) [PMID 29568061]; TPR (IntAct/BioGRID) [PMID 20936779]; TRAF1 (BioGRID) [PMID 25996949]; TRAP1 (BioGRID) [PMID 35271311]; TRIM21 (IntAct/BioGRID) [PMID 20936779, 29045831]; TRIM25 (IntAct/BioGRID) [PMID 25640309]; TRIM28 (IntAct) [PMID 16212417]; TRIM32 (BioGRID) [PMID 29045831]; TRIM36 (BioGRID) [PMID 34079125].
APC interacts with TRIM67 (BioGRID) [PMID 36215168]; TSTD2 (IntAct/BioGRID) [PMID 24412244]; TUBA4A (BioGRID/HPRD) [PMID 11166179]; TUBB4B (BioGRID) [PMID 35271311]; UBC (BioGRID) [PMID 16196087]; UBR5 (BioGRID) [PMID 18076571]; USP15 (BioGRID) [PMID 36445120]; USP30 (BioGRID) [PMID 29045831]; USP7 (BioGRID) [PMID 29045831, 31519875]; VIRMA (BioGRID) [PMID 29395067, 29507755]; WIZ (IntAct/BioGRID) [PMID 26496610]; XPO1 (BioGRID) [PMID 12070164]; YWHAB (IntAct/BioGRID) [PMID 28514442, 33961781, 35271311, 36931259]; YWHAE (BioGRID) [PMID 35271311]; YWHAG (IntAct/BioGRID) [PMID 36931259]; YWHAH (IntAct/BioGRID) [PMID 36931259]; YWHAQ (IntAct/BioGRID) [PMID 15161933, 36931259]; YWHAZ (IntAct/BioGRID) [PMID 15161933, 35271311]; ZBTB44 (BioGRID) [PMID 33961781]; ZFP91 (BioGRID) [PMID 29045831]; ZFPL1 (BioGRID) [PMID 34079125]; ZNF106 (IntAct/BioGRID) [PMID 20936779]; ZNF408 (IntAct/BioGRID) [PMID 28514442, 33961781]; ZNF510 (IntAct/BioGRID) [PMID 24412244]; ZNF785 (IntAct/BioGRID) [PMID 28514442, 33961781].
APC interacts with ZRANB1 (BioGRID) [PMID 18281465]; ZYX (BioGRID) [PMID 34079125].
APC is in a complex with AXIN1 (IntAct/CORUM) [PMID 10906131, 11157977, 14681455, 16188939, 23169527, 25200911]; AXIN2 (IntAct) [PMID 14681455, 23169527, 25200911]; CDC42 (CORUM) [PMID 15572129]; CLIP1 (CORUM) [PMID 15572129]; CSNK1A1 (IntAct) [PMID 14681455, 23169527, 25200911]; CTNNB1 (CORUM) [PMID 10906131, 11157977, 16188939]; DLG4 (CORUM) [PMID 9326658]; GSK3A (IntAct) [PMID 14681455, 23169527, 25200911]; GSK3B (IntAct/CORUM) [PMID 10906131, 11157977, 14681455, 23169527, 25200911]; IQGAP1 (CORUM) [PMID 15572129, 17126424]; RAC1 (CORUM) [PMID 15572129]; SCRIB (CORUM) [PMID 16611247]; TUBA1A (CORUM) [PMID 17126424]; TUBG1 (CORUM) [PMID 17126424].